# SOX11 (SRY-box transcription factor 11)

Organism: Homo sapiens
Source: ChEA3 tissue library, osteoblast
Content: genes co-expressed with the factor in samples of this tissue

Co-expressed genes (300):
MEX3A, MARCKSL1, CBX2, EIF4G2, HNRNPR, CCNJ, LZTS1, RP11-722G7.1, CBL, DDX21, ZBED4, PUS7, DES, H2BW2, NAA15, ASXL3, KPNB1, ZNF711, CORO1A, EPHB4, NFYA, WNK3, RRP1B, ABCE1, DHX33,
BEND3, LL0XNC01-240C2.1, SRSF1, TCF3, MYB, SMARCA4, MED1, PDCD11, TPM4, CNOT6, NACAD, RBP1, GPC2, PODXL2, SYNCRIP, BAZ1B, URB2, E2F3, FAM168B, KIF2A, FBXO45, AC006987.4, CEP41, TMSB4X, SMARCC1,
PPRC1, ZNF280B, PPP1R8, AC006987.6, WDR1, TMEM108, FUBP1, PWWP3B, TRA2B, POP1, BAZ1A, CNOT9, MYH9, KHDRBS1, NUDT10, GNL3, TEAD2, DOP1B, GSPT1, ZNF92, NECTIN1, WDR82, ACTR2, TGIF2, CHST10,
CCNJL, AGK, CASP2, STK26, CBX1, BMS1, SLC25A15, ZBTB18, GNB1, FHL3, LBR, NUP153, MTF2, H3P6, TARDBP, SHISA2, NOLC1, CAMSAP1, TMEM121B, TUBA1A, BCL11A, SRSF10, AMD1, PIGW, KCNG1,
CTD-2116N17.1, UBE3C, ADCY1, CS, LRRC40, SERBP1, TDG, GALNT8, TOP2B, C4orf46, ANKRD52, TRIM6, ISG20L2, YME1L1, CCDC112, RP11-381E24.1, IREB2, RRN3, ZNF670, ASIC1, USP13, TAGLN, CCT6A, API5, HDAC2,
NRAS, PUM3, UBQLN1, TAF5L, WDR3, MLLT11, CDK15, MED14, KMT5A, TUBB3, ADAM22, BCL9, TUBA3D, TMEM150C, ADAM19, PLEKHO1, TCERG1, ZCCHC18, SEMA6A, RIOX2, ZBTB39, ONECUT2, NETO2, HIC2, UHRF1,
SEPHS1, RNF4, ZNF821, DDX10, ZNF833P, ARMC1, NSUN2, ACTR3, NCOA5, BCAR3, WDR5, DKC1, FXYD6, MSN, RGS12, DDX18, ZNF146, STRAP, GLI1, CFL1, CORO1C, POLR1F, TRIM24, OSBPL11, PHF21B,
SMC3, MEX3B, NCBP1, MPHOSPH10, EPHA6, GRSF1, NARS2, FZD9, RP11-343C2.9, DGCR8, ADNP, NUCKS1, MYH10, PRPF40A, CKAP5, OBI1, ILF3, UTP15, GDF10, RNF34, SUPT16H, EFNB3, TUBB2A, EDA, CPAP,
TRPC3, KIF1B, GTPBP4, NNAT, BAIAP2, KCTD15, GEN1, HEY1, SMARCE1, SACS, CTC-756D1.1, VASH2, FSCN1, NUDT11, UBE2G1, CARM1, USP14, CTC-459F4.6, CCDC88A, ACTB, ZNF473, ARID1A, FAM222A, PABPC4L, SRSF12,
SASS6, POLR3D, ELAVL1, PKNOX2, KREMEN2, PALD1, TGIF2-RAB5IF, ISY1-RAB43, FAXC, ARPC2, AKAP1, HNRNPU, CFAP184, OGFOD1, YWHAZ, LSM11, LIMD2, EPHB2, KCNQ5, LTV1, ZNF730, CDK5R1, GUF1, RFC1, NAA25,
DDN, HARS2, SENP1, IQGAP2, HEATR3, CSNK2A1, CUL1, AADAT, NUS1, CEP83, ST6GALNAC3, GAREM2, DHX9, EIF2S1, ADGRA3, SRSF9P1, LINC02693, HNRNPA0, CNTN1, YARS1, EFNA4, QTRT2, ANXA2, TET3, ZSCAN12P1,
DLAT, LIPI, PDSS1, EZH2, NIPAL1, LOC102724594, UTP20, BRIP1, RADX, YWHAG, CDK2AP1, DDX1, VANGL2, SDE2, DDX31, MSTO1, SELENOI, RNF138, PROSER1, KDM1A, TGFB1I1, WDR4, FARSB, CDK8, ALKBH2
